Gene set: TG(20:2n6/18:0/22:2(13Z,16Z))
Species: Homo sapiens
Database: Harmonizome dataset HMDB Metabolites of Enzymes
Link: http://www.hmdb.ca/metabolites/HMDB53306
Set type: metabolite
Association: protein-metabolite associations by manual literature curation
Measurement: association by literature curation

Genes (34):
- APOA1 (apolipoprotein A1)
- APOA4 (apolipoprotein A4)
- APOA5 (apolipoprotein A5)
- APOB (apolipoprotein B)
- APOC3 (apolipoprotein C3)
- APOE (apolipoprotein E)
- CD36 (CD36 molecule (CD36 blood group))
- CEL (carboxyl ester lipase)
- CES1 (carboxylesterase 1)
- CETP (cholesteryl ester transfer protein)
- CPT1A (carnitine palmitoyltransferase 1A)
- CPT1B (carnitine palmitoyltransferase 1B)
- CPT2 (carnitine palmitoyltransferase 2)
- DGAT1 (diacylglycerol O-acyltransferase 1)
- DGAT2 (diacylglycerol O-acyltransferase 2)
- LIPA (lipase A, lysosomal acid type)
- LIPC (lipase C, hepatic type)
- LIPE (lipase E, hormone sensitive type)
- LIPF (lipase F, gastric type)
- LIPG (lipase G, endothelial type)
- LPL (lipoprotein lipase)
- MGLL (monoglyceride lipase)
- MOGAT1 (monoacylglycerol O-acyltransferase 1)
- MOGAT2 (monoacylglycerol O-acyltransferase 2)
- MOGAT3 (monoacylglycerol O-acyltransferase 3)
- MTTP (microsomal triglyceride transfer protein)
- P4HB (prolyl 4-hydroxylase subunit beta)
- PLB1 (phospholipase B1)
- PNLIP (pancreatic lipase)
- PNLIPRP1 (pancreatic lipase related protein 1)
- PNLIPRP2 (pancreatic lipase related protein 2 (gene/pseudogene))
- PNPLA3 (patatin like domain 3, 1-acylglycerol-3-phosphate O-acyltransferase)
- PNPLA4 (patatin like domain 4, phospholipase and triacylglycerol lipase)
- SLC27A1 (solute carrier family 27 member 1)
